Organism: Arabidopsis thaliana
Source: Gene Ontology annotations
Aspect: cellular component
Evidence codes: HDA high-throughput direct assay; IBA biological aspect of ancestor; IEA electronic annotation; NAS non-traceable author statement

Genes annotated directly (92):
- AT1G15930 (Ribosomal protein L7Ae/L30e/S12e/Gadd45 family protein): part of, HDA PMID:17934214; IBA
- AT1G23410 (Ribosomal protein S27a / Ubiquitin family protein): part of, HDA PMID:17934214
- AT1G33850 (Ribosomal protein S19 family protein): part of, HDA PMID:17934214
- AT1G34030 (Ribosomal protein S13/S18 family): part of, HDA PMID:17934214
- AT1G48830 (Ribosomal protein S7e family protein): part of, HDA PMID:17934214; IBA
- AT1G58684 (Ribosomal protein S5 family protein): part of, HDA PMID:17934214; IBA
- AT1G58983 (Ribosomal protein S5 family protein): part of, HDA PMID:17934214; IBA
- AT1G59359 (Ribosomal protein S5 family protein): part of, HDA PMID:17934214; IBA
- AT2G04390 (Ribosomal S17 family protein): part of, HDA PMID:17934214; IBA
- AT2G05220 (Ribosomal S17 family protein): part of, HDA PMID:17934214; IBA
- AT2G09990 (Ribosomal protein S5 domain 2-like superfamily protein): part of, HDA PMID:17934214; IBA
- AT2G16360 (40S ribosomal protein S25): part of, HDA PMID:17934214; IBA
- AT2G17360 (Ribosomal protein S4 (RPS4A) family protein): part of, HDA PMID:17934214; IBA
- AT2G19750 (Ribosomal protein S30 family protein): part of, HDA PMID:17934214; IBA
- AT2G21580 (Ribosomal protein S25 family protein): part of, HDA PMID:17934214; IBA
- AT2G31610 (Ribosomal protein S3 family protein): part of, HDA PMID:17934214; IBA
- AT2G32060 (Ribosomal protein L7Ae/L30e/S12e/Gadd45 family protein): part of, HDA PMID:17934214; IBA
- AT2G36160 (Ribosomal protein S11 family protein): part of, HDA PMID:17934214; IBA
- AT2G39590 (40S ribosomal protein S15a): part of, HDA PMID:17934214; IBA
- AT2G40510 (Ribosomal protein S26e family protein): part of, HDA PMID:17934214; IBA
- AT2G40590 (Ribosomal protein S26e family protein): part of, HDA PMID:17934214; IBA
- AT2G41840 (Ribosomal protein S5 family protein): part of, HDA PMID:17934214; IBA
- AT2G45710 (Zinc-binding ribosomal protein family protein): part of, HDA PMID:17934214; IBA
- AT3G02080 (Ribosomal protein S19e family protein): part of, HDA PMID:17934214; IBA
- AT3G02560 (Ribosomal protein S7e family protein): part of, HDA PMID:17934214; IBA
- AT3G04230 (Ribosomal protein S5 domain 2-like superfamily protein): part of, HDA PMID:17934214; IBA
- AT3G04840 (Ribosomal protein S3Ae): part of, HDA PMID:17934214; IEA
- AT3G04920 (Ribosomal protein S24e family protein): part of, HDA PMID:17934214; IBA
- AT3G09680 (Ribosomal protein S12/S23 family protein): part of, HDA PMID:17934214; IBA
- AT3G10090 (Nucleic acid-binding, OB-fold-like protein): part of, HDA PMID:17934214; IBA
- AT3G10610 (Ribosomal S17 family protein): part of, HDA PMID:17934214; IBA
- AT3G11510 (Ribosomal protein S11 family protein): part of, HDA PMID:17934214
- AT3G43980 (Ribosomal protein S14p/S29e family protein): part of, HDA PMID:17934214; IBA
- AT3G44010 (Ribosomal protein S14p/S29e family protein): part of, HDA PMID:17934214; IBA
- AT3G45030 (Ribosomal protein S10p/S20e family protein): part of, HDA PMID:17934214; IBA
- AT3G47370 (Ribosomal protein S10p/S20e family protein): part of, HDA PMID:17934214; IBA
- AT3G53870 (Ribosomal protein S3 family protein): part of, HDA PMID:17934214; IBA
- AT3G53890 (Ribosomal protein S21e): part of, HDA PMID:17934214; IBA
- AT3G56340 (Ribosomal protein S26e family protein): part of, HDA PMID:17934214; IBA
- AT3G57490 (Ribosomal protein S5 family protein): part of, HDA PMID:17934214; IBA
- AT3G60770 (Ribosomal protein S13/S15): part of, HDA PMID:17934214; IBA
- AT4G25740 (RNA binding Plectin/S10 domain-containing protein): part of, HDA PMID:17934214; IBA
- AT4G29390 (Ribosomal protein S30 family protein): part of, HDA PMID:17934214; IBA
- AT4G30800 (Nucleic acid-binding, OB-fold-like protein): part of, HDA PMID:17934214; IBA
- AT4G33865 (Ribosomal protein S14p/S29e family protein): part of, HDA PMID:17934214; IBA
- AT4G34555 (Ribosomal protein S25 family protein): part of, HDA PMID:17934214; IBA
- AT4G34670 (Ribosomal protein S3Ae): part of, HDA PMID:17934214; IEA
- AT4G39200 (Ribosomal protein S25 family protein): part of, HDA PMID:17934214; IBA
- AT5G02960 (Ribosomal protein S12/S23 family protein): part of, HDA PMID:17934214; IBA
- AT5G03850 (Nucleic acid-binding, OB-fold-like protein): part of, HDA PMID:17934214; IBA
- AT5G09490 (Ribosomal protein S19 family protein): part of, HDA PMID:17934214; IBA
- AT5G09500 (Ribosomal protein S19 family protein): part of, HDA PMID:17934214; IBA
- AT5G09510 (Ribosomal protein S19 family protein): part of, HDA PMID:17934214; IBA
- AT5G15200 (Ribosomal protein S4): part of, HDA PMID:17934214; IBA
- AT5G15520 (Ribosomal protein S19e family protein): part of, HDA PMID:17934214; IBA
- AT5G15750 (Alpha-L RNA-binding motif/Ribosomal protein S4 family protein): part of, HDA PMID:17934214
- AT5G16130 (Ribosomal protein S7e family protein): part of, HDA PMID:17934214; IBA
- AT5G18380 (Ribosomal protein S5 domain 2-like superfamily protein): part of, HDA PMID:17934214; IBA
- AT5G20290 (Ribosomal protein S8e family protein): part of, HDA PMID:17934214; IBA
- AT5G27700 (Ribosomal protein S21e): part of, HDA PMID:17934214; IBA
- AT5G28060 (Ribosomal protein S24e family protein): part of, HDA PMID:17934214; IBA
- AT5G35530 (Ribosomal protein S3 family protein): part of, HDA PMID:17934214; IBA
- AT5G43640 (Ribosomal protein S19 family protein): part of, HDA PMID:17934214; IBA
- AT5G47930 (Zinc-binding ribosomal protein family protein): part of, HDA PMID:17934214; IBA
- AT5G52650 (RNA binding Plectin/S10 domain-containing protein): part of, HDA PMID:17934214; IBA
- AT5G56670 (Ribosomal protein S30 family protein): part of, HDA PMID:17934214; IBA
- AT5G58420 (Ribosomal protein S4 (RPS4A) family protein): part of, HDA PMID:17934214; IBA
- AT5G59240 (Ribosomal protein S8e family protein): part of, HDA PMID:17934214; IBA
- AT5G59850 (Ribosomal protein S8 family protein): part of, HDA PMID:17934214; IBA
- AT5G61170 (Ribosomal protein S19e family protein): part of, HDA PMID:17934214; IBA
- AT5G62300 (Ribosomal protein S10p/S20e family protein): part of, HDA PMID:17934214; IBA
- AT5G63070 (Ribosomal protein S19 family protein): part of, HDA PMID:17934214; IBA
- EMB1080 (Nucleic acid-binding, OB-fold-like protein): part of, HDA PMID:17934214; IBA
- EMB3010 (Ribosomal protein S6e): part of, HDA PMID:17934214
- P40 (40s ribosomal protein SA): part of, HDA PMID:17934214; IBA; IEA
- PFL (Ribosomal protein S13/S18 family): part of, HDA PMID:17934214
- RPS10B (RNA binding Plectin/S10 domain-containing protein): part of, HDA PMID:17934214; IBA
- RPS13A (ribosomal protein S13A): part of, NAS PMID:10849343; HDA PMID:17934214; IBA
- RPS15: part of, HDA PMID:17934214; IBA
- RPS15A (ribosomal protein S15A): part of, HDA PMID:17934214; IBA
- rps15ab (ribosomal protein S15A B): part of, HDA PMID:17934214; IBA
- RPS15AD (ribosomal protein S15A D): part of, HDA PMID:17934214; IBA
- rps15ae (ribosomal protein S15A E): part of, HDA PMID:17934214; IBA
- RPS18C (S18 ribosomal protein): part of, HDA PMID:17934214
- RPS28 (ribosomal protein S28): part of, HDA PMID:17934214; IBA
- RPS5B (ribosomal protein 5B): part of, HDA PMID:17934214; IBA
- RPS6: part of, HDA PMID:17934214
- RPSAb (40s ribosomal protein SA B): part of, HDA PMID:17934214; IBA; IEA
- RS27A (ribosomal protein S27): part of, HDA PMID:17934214; IBA
- UBQ5 (ubiquitin 5): part of, HDA PMID:17934214
- UBQ6 (ubiquitin 6): part of, HDA PMID:17934214
- XW6 (Ribosomal protein S5 family protein): part of, HDA PMID:17934214; IBA

Genes annotated directly: part of, IBA (8):
AT3G49080, AT3G61111, AT5G04800, AT5G07090, AT5G39850, RPS11-BETA, rps3, RPS5A

GO term: cytosolic small ribosomal subunit
The small subunit of a ribosome located in the cytosol.
Identifier: GO:0022627
Parent terms: is a small ribosomal subunit; part of cytosolic ribosome
